positive regulation of myeloid cell apoptotic process
Sus scrofa, Gene Ontology annotations

Any process that activates or increases the frequency, rate, or extent of myeloid cell apoptotic process.

Identifier: GO:0033034
Synonyms: up regulation of myeloid cell apoptosis; up-regulation of myeloid cell apoptosis; upregulation of myeloid cell apoptosis
Parent terms: is a regulation of myeloid cell apoptotic process; is a positive regulation of apoptotic process
Regulates: positively regulates myeloid cell apoptotic process
Child terms with annotated genes: positive regulation of neutrophil apoptotic process (3); positive regulation of macrophage apoptotic process (2)
Aspect: biological process
Evidence codes: IEA electronic annotation

Genes annotated directly (1):
- ADIPOQ (adiponectin, C1Q and collagen domain containing): involved in, IEA

Further genes annotated to more specific terms (5):
- ANXA1 (annexin A1)
- CDKN2A (cyclin dependent kinase inhibitor 2A)
- MEF2C (myocyte enhancer factor 2C)
- PIK3CB (phosphatidylinositol-4,5-bisphosphate 3-kinase catalytic subunit beta)
- PIK3CD (phosphatidylinositol-4,5-bisphosphate 3-kinase catalytic subunit delta)
